phosphoethanolamine phosphatase activity (GO:0052732)
Homo sapiens, miEAA, GO Annotations indirect mature

microRNAs (7):
hsa-miR-3202, hsa-miR-6821-5p, hsa-miR-204-5p, hsa-miR-4493, hsa-miR-3190-3p, hsa-miR-6853-5p, hsa-miR-4533
